Organism: Homo sapiens
Source: miEAA, NPInter mature

microRNAs (2):
hsa-miR-21-3p hsa-miR-615-3p

microRNA set: BTN3A3
